Organism: Homo sapiens
Source: DISEASES (Jensen lab), knowledge channel; confidence from 1 to 5

Genes annotated directly (5):
- HPRT1 (hypoxanthine phosphoribosyltransferase 1): confidence 4, UniProtKB-KW
- PRPS1 (phosphoribosyl pyrophosphate synthetase 1): confidence 4, UniProtKB-KW
- SAA1 (serum amyloid A1): confidence 4, AmyCo
- SAA2 (serum amyloid A2): confidence 4, AmyCo
- TTR (transthyretin): confidence 3, AmyCo

Genes annotated directly: confidence 5, MedlinePlus (43):
IL2RB, MIF, ABCG2, ZFP36L1, TRAF3IP2, UBE2L3, PTPN22, MCF2L, TYK2, LACC1, HLA-DQA1, IL12B, HLA-DRB1, HLA-DQB1, ANKRD55, TNFAIP3, SLC2A9, STAT4, HLA-A, TNF, ASTN2, CARD14, CD247, NCOA3, PTPN2,
CTLA4, HLA-C, GDF5, HLA-DPB1, DOT1L, CCN6, IL23R, ALDH1A2, RUNX1, TRAF1, SLC11A1, HLA-B, IL6, HLA-G, FAS, COL11A1, IL13, IL2RA

Term: ICD10:M139
